hereditary lymphedema
Danio rerio, Alliance of Genome Resources disease annotations

A lymphedema commonly located in legs, caused_by congenital abnormalities in the lymphatic system.

Identifier: DOID:0050580
Synonyms: congenital familial lymphedema; congenital hereditary lymphedema; congenital hereditary lymphedemas; hereditary lymphedemas; PCL; primary congenital lymphedema
Parent terms: is a lymphedema; is a genetic disease
Child terms with annotated genes: hereditary lymphedema IC (1); hereditary lymphedema ID (1); hereditary lymphedema IA (1); central conducting lymphatic anomaly (3)
Evidence codes: IEA electronic annotation; TAS traceable author statement

Associated genes (13):
- angpt2a (angiopoietin 2a): implicated via orthology, IEA based on ANGPT2 (Hsa)
- angpt2b (angiopoietin 2b): implicated via orthology, IEA based on ANGPT2 (Hsa)
- calcrla (calcitonin receptor like receptor a): implicated via orthology, IEA based on CALCRL (Hsa)
- calcrlb (calcitonin receptor like receptor b): implicated via orthology, IEA based on CALCRL (Hsa)
- celsr1a (cadherin EGF LAG seven-pass G-type receptor 1a): implicated via orthology, IEA based on CELSR1 (Hsa)
- celsr1b (cadherin EGF LAG seven-pass G-type receptor 1b): implicated via orthology, IEA based on CELSR1 (Hsa)
- erg (ETS transcription factor ERG): implicated via orthology, IEA based on ERG (Hsa)
- flt4 (fms related receptor tyrosine kinase 4): implicated via orthology, IEA based on Flt4 (Mmu)
- kif11 (kinesin family member 11): implicated, TAS (uom131) PMID:41427784
- mdfic (MyoD family inhibitor domain containing): implicated via orthology, IEA based on MDFIC (Hsa)
- piezo1 (piezo type mechanosensitive ion channel component 1 (Er blood group)): implicated via orthology, IEA based on PIEZO1 (Hsa)
- tie1 (tyrosine kinase with immunoglobulin-like and EGF-like domains 1): implicated via orthology, IEA based on TIE1 (Hsa)
- vegfc (vascular endothelial growth factor c): implicated via orthology, IEA based on Vegfc (Mmu)

Further genes annotated to more specific terms (3):
- ephb4a (eph receptor B4a)
- ephb4b (eph receptor B4b)
- gjc2 (gap junction protein gamma 2)
